Organism: Homo sapiens
Source: miEAA, miRTarBase mature

microRNAs (84):
hsa-miR-410-3p, hsa-miR-3160-3p, hsa-miR-6089, hsa-miR-548ay-5p, hsa-miR-24-3p, hsa-miR-548c-5p, hsa-miR-92a-3p, hsa-miR-548az-5p, hsa-miR-1910-3p, hsa-miR-548ad-5p, hsa-miR-3145-5p, hsa-miR-4477a, hsa-miR-548b-5p, hsa-miR-7703, hsa-miR-4487, hsa-miR-6516-5p, hsa-miR-6499-3p, hsa-miR-766-3p, hsa-miR-363-3p, hsa-let-7g-3p, hsa-miR-5583-3p, hsa-miR-132-3p, hsa-miR-548h-5p, hsa-miR-548am-5p, hsa-miR-590-3p,
hsa-miR-212-3p, hsa-miR-2467-3p, hsa-miR-548y, hsa-miR-6849-3p, hsa-miR-548d-5p, hsa-miR-92b-3p, hsa-miR-548au-5p, hsa-miR-548t-5p, hsa-miR-541-3p, hsa-miR-192-3p, hsa-miR-377-5p, hsa-miR-548w, hsa-miR-1278, hsa-miR-558, hsa-miR-548ak, hsa-miR-4709-5p, hsa-miR-367-3p, hsa-miR-6512-3p, hsa-miR-548bb-5p, hsa-miR-548j-5p, hsa-miR-548ae-5p, hsa-miR-654-5p, hsa-miR-548b-3p, hsa-miR-3163, hsa-miR-20a-5p,
hsa-miR-548aq-5p, hsa-miR-6086, hsa-miR-548n, hsa-miR-548ap-5p, hsa-miR-4325, hsa-miR-650, hsa-miR-548ab, hsa-miR-548as-5p, hsa-miR-6845-5p, hsa-miR-4517, hsa-miR-4293, hsa-miR-183-5p, hsa-miR-5589-3p, hsa-miR-5683, hsa-miR-455-3p, hsa-miR-548ar-5p, hsa-miR-548a-5p, hsa-miR-32-5p, hsa-let-7b-5p, hsa-miR-6511a-5p, hsa-miR-548i, hsa-miR-548o-5p, hsa-miR-25-3p, hsa-miR-6729-5p, hsa-miR-6762-5p,
hsa-miR-3192-5p, hsa-miR-3612, hsa-miR-6720-5p, hsa-miR-4257, hsa-let-7a-2-3p, hsa-miR-559, hsa-miR-508-5p, hsa-miR-4649-5p, hsa-miR-6134

microRNA set: CCNB1
